Organism: Canis lupus familiaris
Source: Gene Ontology annotations
Aspect: biological process
Evidence codes: IBA biological aspect of ancestor; IEA electronic annotation

Genes annotated directly (2):
- ARHGAP24 (Rho GTPase activating protein 24): involved in, IBA; IEA
- ARHGAP44 (Rho GTPase activating protein 44): involved in, IBA; IEA

GO term: negative regulation of Rac protein signal transduction
Any process that stops, prevents, or reduces the frequency, rate or extent of Rac protein signal transduction.
Identifier: GO:0035021
Synonyms: down regulation of Rac protein signal transduction; down-regulation of Rac protein signal transduction; downregulation of Rac protein signal transduction
Parent terms: is a regulation of Rac protein signal transduction; is a negative regulation of small GTPase mediated signal transduction
Regulates: negatively regulates Rac protein signal transduction
